TYKNU
Homo sapiens, Harmonizome dataset Achilles Cell Line Gene Essentiality Profiles

Set type: cell line
Association: gene-cell line associations by sensitivity of cell line to gene knockdown
Measurement: relative cell proliferation

Increased fitness (263):
HTR2B, NMRAL1, CLPB, ZBTB22, MUC7, RNF25, KLRC2, ERCC6, TAP2, EPHA8, SFPQ, ALAS1, TP73, COMT, MXRA5, NDUFB10, IFT57, FBN2, PLPPR2, HHEX, APOA5, TSHZ2, RGS19, SLC2A3, TCF20,
MED1, ZNF672, GTF2A1L, KRT28, STON1-GTF2A1L, MUSK, DLG2, ZNF773, MBIP, GCLC, ACO2, NAA20, SEC23B, PCSK4, MECP2, PTPRU, KCNIP4, EIF3E, ITPR3, TBC1D8, ZFP64, POLR2J4, NR3C2, ENTPD2, RBM26,
BAZ1B, HRH2, RCN1, LEFTY1, TXNL4A, GJB1, CBS, OGG1, LIPE, NAA38, KLRA1P, UIMC1, FAS, CST11, HAUS1, ACTL6A, POLRMT, ENC1, KCNJ6, MGAT4C, GUCY1A2, RNF7, NCS1, LGI1, PCDHA2,
ZNF141, IFNA6, PSMD8, NCBP2, CAMK1, KDM5D, CLCN1, SOX5, MPPE1, ZZEF1, DBN1, CRKL, TMPO, RAB19, CCNT2, SUZ12, RPS3, EIF2B3, OSTM1, PAICS, F9, ZNF433, PIK3R2, GMPR, PLXNB2,
CIB3, TRPV3, CDH20, NCAPD2, ZNF568, MAD1L1, SFXN2, FH, OR51V1, CBLL1, SALL1, TBC1D9B, PDLIM5, HCRTR2, ELP4, ZRANB1, BCORL1, TNFRSF13C, ZNF702P, ZNF143, NEK11, GTF3C4, ABCC3, ACOT4, STK17B,
FOXR1, ATP8B1, CD200R1, APPBP2, GRINA, GCLM, ZNF423, DMRT3, XPNPEP3, LPAR4, PDHA2, ZNF680, SCARA3, KCMF1, MYCBP2, MAB21L2, SLC26A9, PLAG1, ZNF420, EIF3I, NAA15, IGF1, CCT5, CDH3, GJA5,
CYP21A1P, GAMT, KIF17, GDPD2, NUMBL, MOCS2, ARPIN-AP3S2, PRDX3, ZNF613, TRIM7, ADAT3, TMEM94, SOX10, VPS26A, MAT2B, AP3S1, GAD2, ALYREF, SLC12A2, MMP8, POLR2J, LEFTY2, PPP1R12B, THOC7, PKN3,
THAP12, SLC26A2, HOXA13, DUS3L, IFNA13, GLYR1, HES4, RPS3A, USP37, FAF1, ZMIZ1, SEC13, OR3A2, L3MBTL2, MADD, KRR1, CDC37, PCDH11X, ZMYND11, PLSCR2, GFPT1, RIC8B, DNAJC7, ETV6, AIF1L,
PPIE, CYP2D6, ARHGAP24, RUFY1, UBE2J2, RAB9A, GJA4, PCDH15, MED28, DARS1, ABCC5, SEMA6A, OR2J2, ZNF721, CLTA, TRIM54, GFOD2, BRD2, CYP21A2, TMED2, ZNFX1, PGM5, TRIM63, LGR6, YWHAQ,
TRIM50, PCDHA4, EIF2S2, KRT19, TNFAIP8L2-SCNM1, MRPS28, RGS18, DOCK5, NACA2, RPA2, SMPDL3A, PUF60, L3MBTL1, VRK3, LARS1, TIPRL, RPA3, POLR2E, ECEL1, TMF1, ARF4, BBOX1, YEATS4, CNNM4, CHEK1,
PSMD3, RANBP1, ATP1B1, ABCA7, NDUFAB1, SRRM1, FCER1A, ADCY2, SNRPB, RPP40, UHRF2, HTR7, NFRKB

Decreased fitness (210):
DDOST DELEC1 BMP6 VILL PRSS35 RETSAT GZMH POFUT1 METTL4 PRKG1 CYB5A ZNF79 TWIST1 AK2 ZNF362 BCL2L2 AMDHD2 TAS2R50 ATN1 JMJD7-PLA2G4B PHF1 TBP NCAN EIF4B SP3
SLC18B1 HLA-DQB2 SLC13A3 LIG3 PAQR6 NRBP1 AGAP6 TOM1 FCGBP DNM1L NME7 GNA13 CDKL3 ZFP28 SRSF2 NHERF2 RNF144B PLK4 ERP44 GPAT4 POR EDA SLCO4A1 EIF2AK1 POP7
TRPM4 IGBP1 CXCR2 PLPP1 POLN COQ8A SENP5 TAF4 CTSC HMOX2 ASF1B GK5 IGBP1P1 PPIA H2BC14 RTEL1-TNFRSF6B SLC30A1 XAB2 PIP5KL1 TASP1 PRPF3 EDAR MOB3A SASH3 CD46
MORC3 RHOT2 ANK3 BAZ2B PCDHGC3 KAT6A NRAS PCSK1 LMNB1 ACAA1 WT1 CD96 USP20 ALDH1B1 MTMR1 TGFB2 PTS NLRP3 SERPINA12 HOXA4 DFFA HDAC10 EPB41L1 NLN MORC1
ZNF684 BCL2 CAND1 MMP19 TARBP1 TSPO ADH1B ARIH1 POLR2H SLC22A9 CRELD1 AWAT2 PPP1R1A MTM1 TSKU GPX6 CETP NCLN HPCA FGFR1 COX6A1 ZBTB33 PRKAR2A TSC22D4 TAS2R38
COL11A1 UBE4B ADAMTS9 GRM8 ACSL4 PSMB1 ALDH2 SMARCA1 PPP2R3A DEFA3 LMO7 OR51T1 COPS2 LSM1 TAS2R60 IFT54 ZNF213 LANCL2 SLC7A2 IGF2BP1 GPR155 SLAMF1 PTPN12 RASD2 PLA2G4B
ZP3 ZNF497 IFNGR1 PTGS1 XPOT NCBP1 U2AF1 MSRA ZNF347 SPATA8 UBE2R2 GPS1 ONECUT1 CCNT1 EDN1 USP34 MMP14 CERT1 ARHGEF1 COBL CHD1 CSAD KIF5B PCGF6 TLX1
CBR1 CHGA CIB4 RAB5B PIK3R1 EEF1A1 ENSA ABHD11 ALG1L2 DUSP18 NGB DTX2 APLP1 FKBP1A ZNF628 KRT12 NEDD4 UVRAG GATM ART5 GPR132 HPR ATF7IP2 ZNF230 TRIM58
ZNF432 SKAP1 RPP25 ACSL3 OR7A5 TBL1XR1 RAX MIB2 CIITA SYT4
